Organism: Homo sapiens
Source: GenCC gene-disease validity submissions

Genes (2):
- INSL3 (insulin like 3): moderate (autosomal dominant, Ambry Genetics); moderate (autosomal dominant, PanelApp Australia) PMID:11095425 PMID:12601553
- RXFP2 (relaxin family peptide receptor 2): limited (autosomal recessive, Ambry Genetics)

Disease: cryptorchidism
Identifier: MONDO:0009047
